Organism: Homo sapiens
Source: Enrichr
Each entry lists genes associated with a disease.

P4HA2, PTPN22, PLG, HLA-DRB1, RBM45 (Temporal Arteritis)
CXCL8, CMYA5, CAPN3, CCL2, TTN, ITGAL (Temporomandibular Joint Dysfunction Syndrome)
CCN2, POSTN, MMP1, LRP5, NOD2, FMOD, SIRT1, TP53 (Tendinitis)
LTA, APOE, TNF, PGR, ESR1 (Tension Headache)
AR, SLC22A3, SRY, INSL3, POU5F1, BMP7, TGFBR3 (Testicular dysgenesis syndrome)
IL1R2, REEP3, ZNF789, ATP1B2, SHBG (Testosterone measurement)
G6PD, IL6, PMCH, HBB, HBA1, HBA2, HPFH2, ZHX2 (Thalassemia trait)
APC, NOS3, SALL4, LRP4, IGF2, BCOR (Thalidomide embryopathy syndrome)
LMAN1, STAT1, SOX9, FRS2, FGF2, FGF13, FGFR3 (Thanatophoric dysplasia, type 2)
PLOD3, GARS1, SLC39A13, SPG11, BSCL2 (Thenar muscle atrophy)
HGSNAT, GLB1, NAGLU, GNS, SOST, SGSH (Thick rib)
CA2, GJA1, TNFRSF11A, PIK3CA, TNFSF11, LRP5, SOST, TNFRSF11B (Thick skull bones)
NSUN2, TOE1, NOG, ABCC9, NAA10, RPS7, COL11A1 (Thick upper lip vermilion)
FAM111A, SETBP1, LRP5, SOST, LIFR, ANO5 (Thickened cortex of long bones)
DGKE, COL4A3, CFH, COL4A5, COL4A4, CEP83, GATA3 (Thickening of glomerular basement membrane)
TGFB1, MTAP, SERPINE1, CARD8, TGFA (Thickening of pleura)
COL4A3, CFHR5, COL4A5, COL4A4, REN, CP (Thin basement membrane disease)
MBTPS2, CDC45, RNU4ATAC, PEX6, PEX1, KREMEN1, TRPS1, UBE3B (Thin eyebrow)
FOXC1, FOXE3, CYP1B1, PAX6, PITX2 (Thinning of Descemet membrane)
RELA, WNK1, SYT1, GORASP1, BCL2, FOXO3 (Thoracic Outlet Syndrome)
DYNC2I1, WDR19, IFT172, NEK1, TMCO1, WDR35, DYNC2I2 (Thoracic dysplasia)
GNPTAB, LHX3, CDH11, MGAT2, POP1 (Thoracolumbar kyphoscoliosis)
CSF3, IL6, IFNA2, OXT, GNRH1 (Throbbing Headache)
HOXA11, HOXA10, THPO, RBM8A, SMOC1, MPL, HOXD11, JAK2 (Thrombocytopenia-Absent Radius Syndrome)
NOTCH3, ANXA2, ALOX5AP, MTHFR, REN, AGT (Thrombotic stroke)
CRISP2, SPZ1, VWF, TNNI3, THBS1, ADAMTS13, PRSS55 (Thrombotic thrombocytopenic purpura, acquired)
GHS, POMC, CD70, GHRH, PAK3, GHSR (Thymic Carcinoid Tumor)
TRBV20OR9-2, IL21, IL15, IL2RG, IL2 (Thymic alymphoplasia)
SEMA3E, AK2, CHD7, ATM, ANTXR2 (Thymic hypoplasia or aplasia)
DUOX2, IYD, TG, TPO, DUOXA2, SLC5A5 (Thyroid Dyshormonogenesis 1)
IL17A, TTR, IL10, AKR1B1, EWSR1, ESR1, EPHA3 (Thyroid Gland Spindle Cell Tumor with Thymus-Like Differentiation)
F2R, THRB, THRA, TERC, TXNRD2 (Thyroid Hormone Resistance, Generalized, Autosomal Recessive)
FOXE1, PAX8, KAT6B, NKX2-5, SLC26A4, TSHR (Thyroid Hypoplasia)
MAP2K2, TG, MAP2K1, TXNRD2, NME1 (Thyroid cancer metastatic)
MINPP1, NRAS, PAX8, PPARG, PTEN, HRAS, CGA, SRGAP1 (Thyroid cancer, follicular)
EVC, BHLHA9, EOGT, VEGFC, SHANK3, EVC2, TP63 (Toenail dysplasia)
WNT10A, PAX9, IRX5, AXIN2, LTBP3, MSX1 (Tooth Agenesis, Familial)
IL6, ACP5, TNFSF11, TNF, UMOD, TREM1, MS4A1, SLC2A9 (Tophus)
MLH1, MRC1, MSH6, MSH2, FHIT, MUTYH (Torre-Muir syndrome)
GLB1, LPAR6, LIPH, CCL2, DSG4, ESR1, TLR4 (Total Hypotrichosis, Mari type)

Collection: DisGeNET
